Organism: Caenorhabditis elegans
Source: WormEnrichr library GO Biological Process GeneRIF Predicted zscore
Set type: genes predicted for the term from their co-expression with genes already linked to it

Genes (200):
adr-1, ama-1, ani-1, apc-1, apc-17, apr-1, arid-1, aspm-1, athp-1, athp-2, atm-1, attf-3, B0511.12, bltp-2, bmk-1, brf-1, btf-1, C01G6.3, C28A5.1, C50F2.2, capg-1, ccar-1, cdc-5L, cdh-4, cec-5,
cfim-2, cip-2A, citk-1, citk-2, cku-70, cmtr-1, cyk-4, daf-15, dcr-1, dct-10, ddx-17, div-1, dpy-28, dsh-2, duo-3, edc-4, efl-1, emb-4, emb-5, ergo-1, evl-14, F12F6.1, F26G1.1, F54B3.1, fcd-2,
fnci-1, gei-6, gex-3, glp-1, gon-4, gsox-1, hcf-1, hcp-1, hcp-6, him-1, him-17, hira-1, hmp-2, hrpr-1, hsr-9, icp-1, isw-1, kle-2, let-363, let-418, let-711, let-765, lex-1, lin-13, lin-35,
lin-36, lin-38, lin-49, lin-5, M03C11.3, magu-1, math-33, mcd-1, mcm-10, mcm-2, mcm-3, mcm-4, mcm-7, mel-28, mep-1, mes-3, mes-4, met-2, mog-1, mrck-1, mre-11, mtk-1, mtm-3, mtr-4, mus-101,
mut-7, nfi-1, nmy-2, npp-10, npp-14, npp-15, npp-21, npp-3, npp-5, npp-6, npp-8, nurf-1, par-4, parg-1, pbrm-1, pcaf-1, phf-10, pig-1, pold-1, pole-1, ppm-1.D, ppm-1.G, pqe-1, pqn-59, pqn-65,
prp-8, rad-50, rad-54.L2, rbr-2, rcq-5, rgr-1, rha-1, rif-1.1, rig-4, rnr-1, rod-1, rpb-2, rrf-3, rsd-2, sas-1, scc-1, scc-3, sdc-1, sdc-3, set-21, sftb-1, sin-3, skp-1, smc-3, smc-4,
smc-6, smgl-2, smk-1, smrd-1, sna-3, snpc-4, snrp-200, soap-1, sop-3, spdl-1, spin-4, spr-4, spr-5, spt-16, spt-5, srgp-1, ssl-1, sumv-1, sur-2, swsn-4, swsn-7, syf-3, T16G12.6, T24B8.7, taf-1,
tam-1, tbck-1, teg-4, tftc-3, tim-1, tlk-1, tmem-131, top-2, trr-1, ubq-1, ubr-4, ubr-5, ulp-2, unc-40, W04A8.6, wnk-1, xpo-1, Y119C1A.1, Y48G1C.8, Y77E11A.7, ythc-2, zen-4, ztf-20, zyg-12, zyg-9

Gene set: mRNA export from nucleus (GO:0006406)
